# dorsal spinal cord interneuron posterior axon guidance

Organism: Gallus gallus
Source: Gene Ontology annotations
Aspect: biological process
Evidence codes: IDA direct assay

The process in which the migration of an axon growth cone of a dorsal spinal cord interneuron is directed to a specific target site in the posterior direction along the anterior-posterior body axis in response to a combination of attractive and repulsive cues. The anterior-posterior axis is defined by a line that runs from the head or mouth of an organism to the tail or opposite end of the organism.

Genes annotated directly (1):
- LHX1 (LIM homeobox 1): involved in, IDA PMID:19545367

Identifier: GO:0097379
Parent terms: is a anterior/posterior axon guidance; is a dorsal spinal cord interneuron axon guidance
